ZNF300 (zinc finger protein 300)
Homo sapiens, ChEA3 tissue library, circulatory

Content: genes co-expressed with the factor in samples of this tissue

Co-expressed genes (300):
PLS3, DDX1, ZDHHC6, HNRNPH2, ZNF112, AP3B1, COPB2, PLRG1, DCPH1, SPTLC1, TMTC4, OSTC, ZNF184, LDAH, TCEAL8, SEC11A, DYNC1I2, NCBP2, UBA3, ZSCAN26, RBFOX2, GPX8, ZNF146, RAD17, SEPTIN2,
BTBD10, RANBP6, PDIA6, COPB1, EXTL2, CPSF3, YME1L1, PAPSS1, SRP9, NARS1, SEC23IP, SMARCAD1, TWF1, TM9SF2, ZNF879, IFT70B, BDH2, MED23, MSANTD3-TMEFF1, NAT1, MORF4L2, EID1, SUCLA2, CALHM5, SCP2,
POLR2B, BBS12, NRAS, RARS1, RTRAF, TOP2B, ZNF512, RAB11A, PHTF1, IDH1, SNAP23, ARFIP1, SPART, REP15, PRPF18, ASAH2, JRKL, CUL1, GALNT7, WDR11, ACTR3, RP11-611O2.3, BBS7, INTS13, AGPS,
TXNDC9, PARP4, NUDT11, GSKIP, EXOC1, PSMC2, MRFAP1L1, BCAT1, USO1, IFTAP, DYNC1LI2, NEDD1, UBE2E1, SNX6, EPRS1, LARS1, UFSP2, ADAM9, XPOT, DNAJC13, PUM3, TRIAP1, PSMD1, ZNF311, MSL3B,
RP11-500M8.7, DPH5, VAMP7, LAMP2, TAF2, CSTF3, RNF146, HSD17B4, TPM4, ARMC1, MSANTD4, API5, ZNF547, CAPZA1, TSN, TCEAL9, GNPAT, KLHL9, SEC31A, METAP2, VEPH1, JAM3, TMED10, MMADHC, CTAGE7P,
MESD, OBI1, CBX3, ZWILCH, GTF3C3, ZNF572, ZMPSTE24, RP11-111K18.1, DHX32, GDI2, PJVK, VPS35, PTPN11, C1GALT1C1, MRPL1, ARCN1, SEPTIN11, DERA, EIF4E2, PDIA3, IDE, MAP3K7, RCN1, ZW10, ASNSD1,
SPATA31H1, VPS41, OAT, SLC35B3, RAB18, RGL1, IFT46, MTNAP1, HSP90B1, UGGT1, TMEM237, AC006116.27, RP11-244H3.4, MFAP1, ZMYM4, ITGB1, GOLGA5, PRIMPOL, CFDP1, MTMR2, GLT8D1, ARHGAP21, CCT8, SCYL2, DESI2,
TMEM263, NBPF8, HACD3, BMS1, LIMA1, BIVM-ERCC5, MAP2K4, DCBLD1, SPDL1, CUL2, IKBIP, TMEM218, KIAA0753, CCZ1, TP53BP1, PLAA, RAB1A, TIGD2, SNX4, SKA2, MCU, RWDD3, NUDT12, THNSL1, HBS1L,
ZNF443, TRUB1, CLCN3, AAGAB, GSPT2, DPYSL3, ADAMTS6, NBR1, ERI2, ACSL3, IFT70A, SETD3, FIGNL1, DLD, CHD8, HARS2, ST13, RIDA, NRP1, PRRC1, STEAP1, GPD2, PRDX3, NDUFAF1, LMAN1,
DHX15, ACP1, BBS10, PIGK, RAB10, RPL7, RP13-104F24.1, SMS, IWS1, WASHC5, SEC23A, METTL3, TM2D2, FRG1CP, TCP1, TTC13, PSMD10, EIF4BP6, GMPR2, IMPACT, VIRMA, LRRC8D, TNPO3, ZRANB2, RPL26,
ETAA1, CEP170, PGM3, ORC5, CBX1, SRP54, COPS2, CBX3P7, ZNF658B, PPID, NUDCD1, ZFP1, MRFAP1, ZNF616, FAM114A2, SRBD1, RMND1, TMX3, INTS14, SF3B1, ATP11C, CSNK2A1, MYL12B, FZD6, KLHL5,
COPS4, SRSF1, CASP3, RWDD2B, ZNF625-ZNF20, SMC6, RNF20, GGH, RAP1GDS1, RCN1P2, ANKIB1, DDX42, ABCE1, RALA, COPS5, C11orf58, HNRNPA1P59, GNAI3, OSBPL9, ABCA11P, MYL12A, CDC123, MTPN, PGBD1, SKIC3
